Organism: Homo sapiens
Source: Rat Genome Database disease ontology annotations
Evidence codes: EXP inferred from experiment; IAGP association of genotype and phenotype; ISO sequence orthology; ISS sequence or structural similarity

Genes annotated directly (18):
- DHX15 (DEAH-box helicase 15): IAGP from ClinVar PMID:25741868
- ARFGEF2 (ARF guanine nucleotide exchange factor 2): IAGP from ClinVar
- NEDD4L (NEDD4 like E3 ubiquitin protein ligase): EXP from CTD PMID:27694961
- BAG6 (BAG cochaperone 6): IAGP from ClinVar PMID:31474318
- FLNA (filamin A): EXP from CTD PMID:11914408; IAGP from ClinVar; IAGP from OMIM; 29 more
- MYO7A (myosin VIIA): IAGP from ClinVar PMID:17361009
- MECP2 (methyl-CpG binding protein 2): IAGP from ClinVar PMID:15689435
- LOC107988032: IAGP from ClinVar PMID:28492532
- GNB1 (G protein subunit beta 1): IAGP from ClinVar PMID:28492532
- CPA6 (carboxypeptidase A6): IAGP from ClinVar PMID:21922598
- SLC6A1 (solute carrier family 6 member 1): IAGP from ClinVar PMID:28492532
- DCHS1 (dachsous cadherin-related 1): IAGP from ClinVar PMID:25741868
- ERMARD (ER membrane associated RNA degradation): EXP from CTD
- PTPN11 (protein tyrosine phosphatase non-receptor type 11): IAGP from ClinVar PMID:11992261
- SNX27 (sorting nexin 27): IAGP from ClinVar PMID:28492532
- SREBF2 (sterol regulatory element binding transcription factor 2): IAGP from ClinVar
- CLN3 (CLN3 lysosomal/endosomal transmembrane protein, battenin): IAGP from ClinVar PMID:28492532
- MAP1B (microtubule associated protein 1B): IAGP from ClinVar; IAGP from ClinVar PMID:25741868

Further genes annotated to more specific terms (3):
- ARF1 (ARF GTPase 1)
- FAT4 (FAT atypical cadherin 4)
- IRS1 (insulin receptor substrate 1)

Disease: periventricular nodular heterotopia
A congenital nervous system abnormality characterized by non proper migration of neurons during the early development of the fetal brain.
Identifier: DOID:0050454
Synonyms: bilateral periventricular nodular heterotopia; BPNH; familial nodular heterotopia; familial nodular heterotopias; NHBP; Periventricular Heterotopia
Parent terms: is a congenital nervous system abnormality; is a Malformations of Cortical Development, Group II
Child terms with annotated genes: periventricular nodular heterotopia 8 (1); periventricular nodular heterotopia 9 (1); periventricular nodular heterotopia 6 (1); periventricular nodular heterotopia 7 (1); Periventricular Nodular Heterotopia 2 (4); Periventricular Nodular Heterotopia 5 (1); Periventricular Nodular Heterotopia 4 (1)
